# apolipoprotein binding

Organism: Homo sapiens
Source: Harmonizome dataset GO Molecular Function Annotations 2015
Set type: molecular function

Interacting selectively and non-covalently with an apolipoprotein, the protein component of a lipoprotein complex. (Gene Ontology, GO_0034185)

Genes (14):
ABCA1, CANX, LCAT, LIPC, LPL, LRP1, LRP4, LRP6, LRP8, MAPT, PCSK9, PLG, SCARB1, VLDLR

Link: http://amigo.geneontology.org/amigo/term/GO:0034185
